# spastic quadriplegic cerebral palsy 3

Organism: Xenopus tropicalis
Source: Alliance of Genome Resources disease annotations
Evidence codes: IEA electronic annotation

A spastic quadriplegic cerebral palsy that has material basis in homozygous mutation in the ADD3 gene on chromosome 10q24.

Associated genes (3):
- add1 (adducin 1): implicated via orthology, IEA based on hts (Dme)
- add2 (adducin 2): implicated via orthology, IEA based on hts (Dme)
- add3 (adducin 3): implicated via orthology, IEA based on ADD3 (Hsa), hts (Dme)

Identifier: DOID:0081361
Synonyms: ADD3-RELATED CONDITION; CPSQ3
Parent terms: is a autosomal recessive disease; is a spastic quadriplegic cerebral palsy
